# GOBP_T_CELL_CYTOKINE_PRODUCTION

Organism: Homo sapiens
Source: MSigDB 2026.2.Hs, GO biological process

T cell cytokine production

Members (41):
ARG1, ARID5A, B2M, BTLA, CCR2, CD55, CD7, CD81, CLC, DENND1B, FOXP3, FZD5, HFE, HLA-A, HLA-F, IFNA2, IFNB1, IL18, IL18R1, IL1B, IL1R1, IL4, IL6, LILRB4, MALT1,
MAP3K7, NLRP3, NMU, PRKCZ, RSAD2, SECTM1, SLAMF1, SMAD7, TBX21, TNFRSF14, TNFRSF1B, TNFSF4, TRAF2, TRAF6, TRPM4, XCL1

Exact source: GO:0002369
